Organism: Homo sapiens
Source: DGIdb

Targets (31):
- CYP27A1 (cytochrome P450 family 27 subfamily A member 1): NCI
- PIK3CB (phosphatidylinositol-4,5-bisphosphate 3-kinase catalytic subunit beta): NCI
- APOD (apolipoprotein D): NCI
- TG (thyroglobulin): NCI
- PLA2G1B (phospholipase A2 group IB): NCI
- MAPK3 (mitogen-activated protein kinase 3): NCI
- RBP3 (retinol binding protein 3): NCI
- CEACAM1 (CEA cell adhesion molecule 1): NCI
- RPE65 (retinoid isomerohydrolase RPE65): NCI
- CD28 (CD28 molecule): NCI
- PIK3CA (phosphatidylinositol-4,5-bisphosphate 3-kinase catalytic subunit alpha): NCI
- MMP2 (matrix metallopeptidase 2): NCI
- TGFB1 (transforming growth factor beta 1): NCI
- SERPINE1 (serpin family E member 1): NCI
- NRIP1 (nuclear receptor interacting protein 1): NCI
- RARB (retinoic acid receptor beta): NCI
- TPM3 (tropomyosin 3): NCI
- ALDH1A2 (aldehyde dehydrogenase 1 family member A2): NCI
- FST (follistatin): NCI
- CRABP2 (cellular retinoic acid binding protein 2): NCI
- IVL (involucrin): NCI
- RARA (retinoic acid receptor alpha): NCI
- RARG (retinoic acid receptor gamma): NCI
- CALR (calreticulin): NCI
- TMSB10 (thymosin beta 10): NCI
- PIK3CG (phosphatidylinositol-4,5-bisphosphate 3-kinase catalytic subunit gamma): NCI
- TGM2 (transglutaminase 2): NCI
- IFI27 (interferon alpha inducible protein 27): NCI
- SLC2A4 (solute carrier family 2 member 4): NCI
- APOA2 (apolipoprotein A2): NCI
- MYB (MYB proto-oncogene, transcription factor): NCI

Compound: RETINOIC ACID AGENT
